Organism: Homo sapiens
Source: ChEA3 tissue library, ovary
Content: genes co-expressed with the factor in samples of this tissue

Co-expressed genes (300):
CTAGE16P, TLK1P1, HORMAD1, CYP3A7-CYP3A51P, RP11-561N12.2, SEL1L2, ERMN, UBE2Q2P6, CTAGE11P, FAM186A, CCDC30, CPLANE1, NOTCH2NLA, OR7E117P, KIF27, OR7E33P, POLR3C, RPS3AP46, ANKRD12, ZNF44, B3GAT2, SLC9A9, IL33R, SPATA31C1, FAM133CP,
GPR171, AC138517.6, THAP12P2, LSMEM1, TERF1P1, OR4A14P, RP11-2G17.1, RMI1, FARSBP1, AL121657.4, COX6CP8, RP11-42O15.2, MTCO3P17, RPL5P18, HIGD1C, SETP11, ETV3L, AC006328.1, AC012005.2, RP11-310H4.6, RP11-332O19.2, ZFP30, RP11-204E4.4, HNRNPA1P73, RP11-5A11.2,
DCAF13P3, BNIP3P29, RP3-415N12.1, CTD-2083E4.5, PPATP1, ZNF736P8Y, CTA-415G2.2, BAZ2B, RP11-317B7.2, NPM1P28, RP11-382H24.2, TBC1D19, RP11-102M11.1, MTND1P34, RP11-18B3.3, RPL21P32, IKZF3, RPL31P7, ETF1P1, RP11-673D15.9, AGGF1P3, AC005776.1, RP11-257I8.1, CTAGE6, MTND2P40,
IL6STP1, GMEB1, AC092106.1, SETP22, BTBD10P2, RP13-93L13.1, RP11-107K17.2, AC023128.2, CDCA3, RAB41, MTA3, AC139103.1, RPL12P14, HNRNPA1P11, TAS2R19, NF1P12, MPHOSPH8, RP11-481A20.10, RPL31P58, RP11-359H18.2, CCDC144BP, ZNF849P, CUL4AP1, RP11-744D14.1, RP11-1217F2.9,
RP11-478B9.3, GPX1P2, LGI2, SCG3, AC124914.3, HNRNPKP3, PFN1P2, HNRNPA1P36, RP6-24A23.6, AC009963.6, KIF5B, RHOXF2, PARP15, RP3-405J10.5, CBX3P5, HNRNPCP8, KRABD2, RP11-365O16.5, RP11-365D23.4, HNRNPA1P37, HNRNPKP2, RP11-252O18.3, AC126544.4, RP11-484D2.3, RPL12P4,
RP11-22B10.3, RANBP17, CEP162, AC105402.2, RRN3P2, UBTFL9, DUTP2, LRRC9, MTND4P13, RP11-1074O12.1, CNOT6LP1, RHOXF2B, RP11-302F12.2, RPL21P129, ZNF85, GSX2, PPM1E, HNRNPA1P13, AC007326.9, ZNF507, IKZF2, RMDN2, TXNDC8, SEPTIN14P12, HNRNPDP1,
SLC25A52, HNRNPA3P8, RPS10P3, RPL17P26, CCDC13, PABIR3, SPP2, KCNK2, AC004019.10, RPL7P14, RP11-616M17.1, TBC1D31, AC079248.1, LDHBP2, SCAPER, RP11-193I22.2, NTSR2, OPRD1, RPL21P127, ZNF37A, SETP3, KRTAP4-1, SETP20, RP11-474L11.5, ANKRD18CP,
PTPRO, AP000866.1, KRT8P9, STXBP5L, CADM2, CASP8AP2, KIAA1143, FZD4, AC091493.1, SETP21, EYS, TYW3, RP11-9D8.1, RP11-47I22.4, USP9YP21, ANGEL2, LRRC37B, VSX2, CDK20, IMMP1LP1, GTF2IP5, SLC9A7, ZNF782, DMXL2, GAPT,
NSRP1P1, DORIP1, RPS3AP39, CTC-463N11.1, RPL17P20, TDRD1, RP11-927P21.5, RPL5P17, CNTLN, RPS13P2, N4BP2, NPHP3, TTC21B, ATRX, ANAPC4, RP4-714D9.4, RP11-495P10.10, RP11-557F20.2, HSPA8P11, CALM2P4, RP11-531F16.3, RAB39A, FSD2, PDCL3P4, HNRNPCP3,
TAS2R63P, CTD-2542C24.14, RP11-58A17.2, SLC16A6P1, UBE2V1P2, PSG8, AC108868.3, SETP14, MRPS31P5, FBXL2, SHISA9, RP11-729L2.2, ODAD2P1, KIAA0586, ZNF92, CEP57L1, HNRNPA1P12, ANKRD62P1, E2F6P4, RNF144A, DYNLT2, HAUS6P1, RRN3P1, HSP90B3P, OCLM,
LHFPL5, EIF2S2P2, ARL17B, CEP83, XRN1, MTND4LP5, RP11-182N22.7, HNRNPA1P43, DACH2, MTND6P4, HSPA14, C9orf152, HMGB3P15, CRB1, BCORP1, ZNF230, RP11-446E9.1, SLC13A1, HSPA8P18, USP45, SETP5, KRT8P22, RP5-928E24.4, CCDC73, USP46,
ZFP37, CCP110, GRAMD4P7, RP5-1132H15.3, PMP2, NDUFB9P2, NEIL3, ATAD2B, CPEB1, BMS1P1, FMO2, AC073109.2, RPL12P15, OTUD3, KCNJ6, THAP12P3, RP1-190J20.2, TRAPPC3L, RPS4XP13, CFAP54, SRD5A1, PLEKHA4, RP11-56B16.2, TNIK, RP11-114G11.3

Transcription factor: ZNF285 (zinc finger protein 285)
